# HMG box domain binding

Organism: Rattus norvegicus
Source: Gene Ontology annotations
Aspect: molecular function
Evidence codes: IDA direct assay; IEA electronic annotation; IPI physical interaction; ISO sequence orthology

Binding to an HMG box domain, a protein domain that consists of three helices in an irregular array. HMG-box domains are found in one or more copies in HMG-box proteins, which form a large, diverse family involved in the regulation of DNA-dependent processes such as transcription, replication, and strand repair, all of which require the bending and unwinding of chromatin.

Genes annotated directly (5):
- Cebpa (CCAAT/enhancer binding protein alpha): enables, IPI with Sox10 PMID:16582099; IPI with UniProtKB:Q04886 PMID:16582099; IPI with UniProtKB:Q05066 PMID:16582099
- Pou3f2 (POU class 3 homeobox 2): enables, IDA PMID:12637543
- Tcf12 (transcription factor 12): enables, IPI with Sox10 PMID:16582099; IPI with UniProtKB:Q04886 PMID:16582099; IPI with UniProtKB:Q05066 PMID:16582099
- Egr2 (early growth response 2): enables, IPI with Sox10 PMID:16582099; IPI with UniProtKB:Q04886 PMID:16582099; IPI with UniProtKB:Q05066 PMID:16582099
- Jun (Jun proto-oncogene, AP-1 transcription factor subunit): enables, IPI with Sox10 PMID:16582099; IPI with UniProtKB:Q04886 PMID:16582099; IPI with UniProtKB:Q05066 PMID:16582099

Genes annotated directly: enables, ISO (9):
- Pax6 (paired box 6)
- Mef2c (myocyte enhancer factor 2C)
- Hivep1 (HIVEP zinc finger 1)
- Prrx2 (paired related homeobox 2)
- Hoxc4 (homeo box C4)
- Olig2 (oligodendrocyte transcription factor 2)
- Gata3 (GATA binding protein 3)
- Dlx5 (distal-less homeobox 5)
- Pou3f3 (POU class 3 homeobox 3)

Genes annotated directly: enables, IEA; ISO (6):
- Alx4 (ALX homeobox 4)
- Hhex (hematopoietically expressed homeobox)
- Hoxa3 (homeobox A3)
- Meox1 (mesenchyme homeobox 1)
- Prrx1 (paired related homeobox 1)
- Utf1 (undifferentiated embryonic cell transcription factor 1)

Identifier: GO:0071837
Parent terms: is a protein domain specific binding
